microRNA set: cell-matrix adhesion (GO:0007160)
Species: Rattus norvegicus
Database: miEAA, GO Annotations indirect mature

microRNAs (14):
rno-miR-221-3p, rno-miR-133a-5p, rno-miR-124-3p, rno-miR-200a-3p, rno-miR-21-5p, rno-miR-141-3p, rno-miR-127-3p, rno-miR-29b-3p, rno-miR-133a-3p, rno-miR-26b-5p, rno-miR-222-3p, rno-miR-24-3p, rno-miR-30c-5p, rno-miR-133b-3p
